Organism: Homo sapiens
Source: ChEA3 tissue library, prostate
Content: genes co-expressed with the factor in samples of this tissue

Co-expressed genes (300):
RP11-561B11.2, KCTD19, RP11-29H23.5, CMB9-22P13.1, BAZ1A, SLC7A9, RIOK1, FUT2BP, EIF5AL1, B3GNT4, CCDC74BP1, TTC39C, SH2D7, RSPH9, CD72, CIMIP2A, RP11-345J4.5, RPL12P13, RP11-820K3.2, MRGBP, RP11-48B14.1, NEMP2, SHC1P2, MMP24, RP13-130D24.1,
RPL12P12, GBP1P1, EIF2S2P2, SLC17A8, CHCHD7, RPL21P122, SUN3, RP11-36C20.1, AD000671.6, CGAS, PPP1R27, RP11-356M20.2, PTGDR2, RPL23AP57, RP11-290O12.1, CCNB3P1, PTGIR, PHKG1, P2RY11, PIPSL, RPL12P42, PAICSP1, NIPAL1, RP11-692M12.5, RNASEK-C17orf49,
ALG6, PRPF40A, CCDC174, SMC3, SIX3, LSMEM2, MGC2752, TRIML2, ZNF526, CENPK, FAM133DP, TMEM41A, GINS2, SPDYE7P, ST13P15, WNT3, RP11-130L8.3, AIPL1, DHRS7B, TENT4B, RP11-23E10.4, SLA2, RMND5B, AC005752.10, CARD6,
GS1-309P15.4, YBX1P1, DNAJC21, RPSAP75, RP11-24B13.2, RP11-734E19.1, MESD, AC012454.4, B3GAT2, DND1, SYNC, DGCR6, CABP7, RPGRIP1, RPL5P9, RP11-542C16.2, C17orf67, HEATR5A, BRICD5, EXOSC9, TREX2, TRABD2A, KB-1027C11.4, GCC1, RPL12P19,
DSN1, EIF2S2P4, POLD4, PPP1R14D, RPL23AP38, RP11-315D16.2, COA8, E2F6, MIXL1, NPB, RP11-15G8.1, HMGB1P5, CRK, RP11-983G14.3, CTC-479C5.12, NPM1P4, RPS8P10, NMT1, COX19, ARID3A, RP4-785G19.2, RP11-443I9.1, NR1I3, RP1-296G17.3, GBA1LP,
PSMD10P2, DEGS2, GPATCH1, AC008686.1, SRPK2P1, RP11-354K4.1, LYPD4, AC129778.2, ARL14EP, HDDC2, SLC60A2P1, RP11-628J14.1, DNAJC17, SUPT4H1, AC005281.1, CTU1, TMEM223, RPL23AP31, ENOX2, HMGB1P1, FAM221B, FUZ, FAM161A, AC009950.1, RPL5P12,
HPSE, BRD7P2, SFMBT1, DPP6, RP11-10G12.2, GABBR2, AC004953.1, GEMIN7, DLEC1, LL0XNC01-131B10.2, PIP5KL1, ZNF385C, CLDN16, CTD-2062F14.2, GUSBP5, YWHAEP1, RAB13, ST13P2, RP11-93O17.2, MTND4P30, RP5-928E24.4, DYDC1, RP11-701I24.1, CSTL1, DBIL5P,
SLC25A48, BCAT1, RP11-804M7.1, UPF3AP3, RP11-54D18.4, RWDD4P2, RP11-435I10.4, RPL13AP6, MEA1, DGAT1, DNASE2, RPL5P24, NEMF, GP1BB, MYL10, ADAMTSL5, PPM1N, RP11-113I24.1, IL27RA, RP11-344P13.3, RPL31P11, NENF, MNS1, RAD9A, FOXH1,
HMGN1P38, EMILIN3, RNASEH1, RP11-480O10.2, TMEM239, IL10RB, TEKT3, RP11-90O23.1, CHIAP2, ANKRD19P, CNTD1, FAM110A, METRN, MTHFD2P1, POLR3GL, POLR1G, PAQR7, RXFP1, DALRD3, CNEP1R1, ZG16, BRAP, RP11-578F21.4, CH17-53B9.2, STKLD1,
RP11-209M4.1, ST13P3, ZNF257, CIB2, SHCBP1L, SLC12A6, FGD6, DDX25, CTD-2192J16.22, CTC-484M2.1, FSCN3, RP11-791G16.4, HMGN1P37, CRLF2, HMGN1P14, RPF2, RND2, ALKBH4, FOXP3, PDILT, MPV17L2, TIMM50, BCL7A, NDUFS6, RP11-3B12.4,
SWAP70, CWC27, SLC5A2, EAPP, CCDC107, CCDC34, AC091492.2, GPR85, CCN5, CADM1, ZNF20, TBCAP3, CMTM7, THOC2, GAB3, ANAPC7, ZNF114, KLLN, CWF19L2, EFCAB10, ZNF90, SMDT1, ATP8B3, SYT14, CRPPA,
UBXN11, KRT42P, COPS6, RP11-234N17.1, QRSL1, PRRG3, JMJD8, RPS26, CCDC59, CHST5, CENATAC, HS3ST1, CCDC27, HRH1, MXD3, DDX43, DAQB-143M3.10, AFG3L2P1, QTGAL, TIMM22, HMGN2P3, ZNFX1, FGF8, ING2, AC111200.2

Transcription factor: PLAG1 (PLAG1 zinc finger)
